# homocystinuria

Organism: Rattus norvegicus
Source: Alliance of Genome Resources disease annotations
Evidence codes: IEA electronic annotation

An amino acid metabolic disorder that involves an accumulation of homocysteine in the serum and an increased excretion of homocysteine in the urine.

Associated genes (6):
- Cbs (cystathionine beta synthase): implicated via orthology, IEA based on CBS (Hsa), CYS4 (Sce), Cbs (Dme), Cbs (Mmu)
- Cth (cystathionine gamma-lyase): implicated via orthology, IEA based on Cth (Dme)
- Mtrr (5-methyltetrahydrofolate-homocysteine methyltransferase reductase): implicated via orthology, IEA based on MTRR (Hsa)
- Mthfr (methylenetetrahydrofolate reductase): implicated via orthology, IEA based on MTHFR (Hsa)
- Thap11 (THAP domain containing 11): implicated via orthology, IEA based on THAP11 (Hsa)
- Mmadhc (metabolism of cobalamin associated D): implicated via orthology, IEA based on MMADHC (Hsa)

Further genes annotated to more specific terms (6):
- Prdx1 (peroxiredoxin 1)
- Mtr (5-methyltetrahydrofolate-homocysteine methyltransferase)
- Mmachc (metabolism of cobalamin associated C)
- Lmbrd1 (LMBR1 domain containing 1)
- Prdx1l1 (peroxiredoxin 1-like 1)
- Hcfc1 (host cell factor C1)

Identifier: DOID:9263
Synonyms: CBS Deficiencies; CBS Deficiency; CBS-RELATED CONDITION; CLASSIC HOMOCYSTINURIA; Cystathionine Beta Synthase Deficiency; Cystathionine beta Synthase Deficiency Disease
Parent terms: is a connective tissue disease; is a Metabolic Brain Diseases, Inborn; is a amino acid metabolic disorder; is a hyperhomocysteinemia
Child terms with annotated genes: Methylmalonic Aciduria and Homocystinuria (8); Homocystinuria-Megaloblastic Anemia (1)
